Gene list: positive regulation of secretion (GO:0051047)
Species: Caenorhabditis elegans
Database: WormEnrichr library GO Biological Process AutoRIF Predicted zscore
Set type: genes predicted for the term from their co-expression with genes already linked to it

Genes (200):
gap-1, Y43F8C.3, unc-43, pkc-1, deb-1, mgl-2, F26F12.3, ceh-18, unc-73, egl-44, unc-82, tmc-1, unc-68, unc-53, kin-29, jnk-1, egl-2, cdh-1, unc-103, madd-2, bam-2, soc-2, sipa-1, unc-44, K09F5.6,
ptp-3, frm-3, lin-59, mpz-1, F28C1.3, W06H8.6, nhr-1, unc-13, nhr-88, dyn-1, inx-10, unc-7, rpm-1, egl-19, frm-7, lim-9, gei-1, dip-2, apa-2, gpb-1, cla-1, ace-2, F21D12.3, rpy-1, unc-16,
T28D6.4, lin-2, shn-1, spc-1, twk-2, che-12, ncr-1, nrx-1, let-526, plc-1, zfh-2, ccb-1, fmil-1, dnbp-1, unc-36, K05F1.6, wdfy-3, Y64G10A.7, dgk-1, slo-1, unc-49, cpna-5, ckr-2, wdr-62, cca-1,
vab-10, lin-17, ilcr-1, clip-1, T23F2.2, unc-70, mnk-1, dlk-1, pde-4, bug-1, tpa-1, max-1, unc-14, klp-4, C26D10.6, saeg-1, rig-6, spv-1, F33G12.6, hda-4, acy-1, rgs-6, cst-2, unc-83, unc-31,
kpc-1, sem-4, kin-1, egl-8, B0198.3, mig-39, dep-1, hlh-30, cfi-1, jph-1, unc-10, che-3, ZC190.4, F28E10.1, Y54G2A.26, mig-38, kin-2, lin-14, exc-7, W03G11.4, nlr-1, unc-9, gbb-1, mlk-1, nep-21,
zfp-1, C34F6.10, plx-2, par-1, hif-1, mef-2, tax-6, unc-33, unc-18, pef-1, nlg-1, rbf-1, pitp-1, F32B5.7, dys-1, H11E01.3, unc-41, rbc-1, vhp-1, pde-6, unc-104, pry-1, abts-3, hlb-1, T13H5.1,
inx-1, T04C9.1, dgk-3, akap-1, olrn-1, nep-11, kcc-2, aex-3, tub-2, rhgf-1, M02E1.1, gfrl-1, jac-1, qui-1, ptp-1, myrf-2, Y39G10AR.11, H10E21.5, unc-79, gpcp-1, ist-1, tom-1, dyc-1, zag-1, magi-1,
mca-3, sup-37, daf-5, ncx-2, K02A6.3, sad-1, egl-30, pac-1, nca-2, nkb-1, acy-3, pdfr-1, tag-278, toe-4, sma-9, unc-80, miz-1, zoo-1, lev-10, syd-1, atgp-1, syg-1, fln-2, camt-1, egl-10
